Relations of Homo sapiens CXCR2 in curated interaction databases, through Pathway Commons

CXCR2 interacts with ADRA1A (HPRD) [PMID 15946947]; ANXA1 (IntAct) [PMID 21876773]; AP2A1 (HPRD) [PMID 11170396]; AP2B1 (HPRD) [PMID 11170396]; ARPC2 (IntAct) [PMID 21876773]; ARPC3 (IntAct) [PMID 21876773]; ARRB1 (BioGRID/HPRD) [PMID 11170396]; ATP13A1 (IntAct/BioGRID) [PMID 32296183]; C4orf3 (IntAct/BioGRID) [PMID 32296183]; CD74 (IntAct) [PMID 17435771]; CLDN22 (IntAct/BioGRID) [PMID 32296183]; CLTC (IntAct) [PMID 21876773]; CXCL1 (DIP/HPRD) [PMID 8550564, 9195914, 10216072]; CXCL2 (DIP/HPRD) [PMID 8702798]; CXCL3 (DIP/HPRD) [PMID 8702798]; CXCL5 (DIP/HPRD) [PMID 8702798, 9692902]; CXCL6 (HPRD) [PMID 10593335]; CXCL8 (IntAct/DIP/BioGRID/HPRD) [PMID 7559482, 8550564, 9195914, 9464567, 9553055, 9725262 and 4 more]; CXCR1 (HPRD) [PMID 15946947]; DNAH17 (IntAct) [PMID 21876773]; EMP1 (IntAct/BioGRID) [PMID 32296183]; FAAH (IntAct) [PMID 26617989]; FKBP8 (IntAct/BioGRID) [PMID 32296183]; GNA14 (HPRD) [PMID 8316840]; GNA15 (HPRD) [PMID 9843397].
CXCR2 interacts with GNAI2 (HPRD) [PMID 8662698]; GNAI3 (HPRD) [PMID 8316840]; GPR17 (IntAct) [PMID 36613703]; GPRASP1 (HPRD) [PMID 15452121]; GRIA1 (IntAct/BioGRID/HPRD) [PMID 12507773, 12888558, 18508130]; GSN (IntAct) [PMID 21876773]; GTF3A (BioGRID) [PMID 11170396]; IQGAP1 (IntAct) [PMID 21876773]; KLC2 (IntAct) [PMID 21876773]; LASP1 (IntAct) [PMID 21876773]; LCP1 (IntAct) [PMID 21876773]; MIF (IntAct) [PMID 17435771]; MYO5B (BioGRID/HPRD) [PMID 15004234]; NIPSNAP1 (IntAct) [PMID 21876773]; PPBP (DIP/HPRD) [PMID 8550564, 8702798]; PPP2CA (HPRD) [PMID 11278485]; PSMA2 (IntAct) [PMID 21876773]; PSMD11 (IntAct) [PMID 21876773]; RAB11FIP2 (BioGRID) [PMID 15004234]; RGS12 (HPRD) [PMID 9651375]; RNF123 (BioGRID) [PMID 29676528]; SCAMP2 (IntAct) [PMID 21876773]; SLC18A2 (IntAct/BioGRID) [PMID 32296183]; SLC39A2 (IntAct/BioGRID) [PMID 32296183]; SMCO4 (IntAct/BioGRID) [PMID 32296183].
CXCR2 interacts with ST13 (BioGRID/HPRD) [PMID 11751889]; TCP1 (IntAct) [PMID 21876773]; TLN1 (IntAct) [PMID 21876773]; TM9SF1 (HPRD) [PMID 15004234]; TMEM147 (IntAct/BioGRID) [PMID 32296183]; TMEM80 (IntAct/BioGRID) [PMID 32296183]; TRAP1 (IntAct) [PMID 21876773]; TRARG1 (BioGRID) [PMID 32296183]; TRIM71 (IntAct) [PMID 21876773]; VASP (IntAct) [PMID 21876773]; VCP (IntAct) [PMID 21876773]; YWHAG (IntAct) [PMID 21876773]; YWHAZ (IntAct) [PMID 21876773].
CXCR2 is in a complex with IQGAP1 (CORUM) [PMID 21876773]; NHERF1 (CORUM) [PMID 23544174]; PLCB3 (CORUM) [PMID 23544174]; VASP (CORUM) [PMID 21876773]; YWHAG (CORUM) [PMID 21876773].